# potassium ion antiporter activity (GO:0022821)

Organism: Caenorhabditis elegans
Source: WormEnrichr library GO Molecular Function AutoRIF
Set type: genes linked to the term through PubMed papers that mention both

Genes (18):
abts-1, egl-19, exp-1, exp-2, kcc-2, lgc-55, ncs-4, ncs-5, ncs-7, shk-1, shl-1, slo-1, slo-2, stl-1, unc-1, unc-24, unc-68, unc-8
